Organism: Homo sapiens
Source: Enrichr library PFOCR Pathways 2023
Set type: genes read from a pathway figure of a published paper
Resource: https://pfocr.wikipathways.org/

Genes (9):
CDK4, RICTOR, BRAF, CDK6, RPS6, PDK1, MDM2, CDK2, BAD

Set: PMC6359975 F2
Study: PMC6359975
